Transcription factor: PAX1 (paired box 1)
Species: Homo sapiens
Database: TFLink, small-scale evidence

Targets (6):
- MMP23B (matrix metallopeptidase 23B): inferred by curator [TRED]; PMID 17202159
- VHL (von Hippel-Lindau tumor suppressor): inferred by curator [TRED]; PMID 17202159
- SLC22A8 (solute carrier family 22 member 8): inferred by curator [TRED]; PMID 17202159
- PDGFRA (platelet derived growth factor receptor alpha): inferred by curator [TRED, TRRUST]; PMID 17202159, 29087512, 9826722
- SLC22A6 (solute carrier family 22 member 6): inferred by curator [TRED]; PMID 17202159
- MMP21 (matrix metallopeptidase 21): inferred by curator [TRED]; PMID 17202159
